Organism: Homo sapiens
Source: Human Phenotype Ontology gene annotations

Genes with this phenotype in their diseases (1):
- IFITM5 (interferon induced transmembrane protein 5): osteogenesis imperfecta type 5 (OMIM:610967, 17/23)

Phenotype: Anterior radial head dislocation
A dislocation of the head of the radius from its socket in the elbow joint in an anterior direction.
Identifier: HP:0005084
Synonyms: Anterior dislocation of radial head
Parent terms: is a Dislocated radial head
